Organism: Mus musculus
Source: Gene Ontology annotations
Aspect: biological process
Evidence codes: IMP mutant phenotype; ISO sequence orthology; ISS sequence or structural similarity

Genes annotated directly (5):
- Abcg2 (ATP binding cassette subfamily G member 2 (Junior blood group)): acts upstream of or within, IMP PMID:32488095; ISS PMID:32488095
- Spp1 (secreted phosphoprotein 1): acts upstream of or within, IMP PMID:17898038
- Pnp (purine-nucleoside phosphorylase): acts upstream of or within, IMP (occurs in urine) PMID:16964310; ISO
- Prps1 (phosphoribosyl pyrophosphate synthetase 1): involved in, ISO
- Prps1l3 (phosphoribosyl pyrophosphate synthetase 1-like 3): involved in, ISO

GO term: urate biosynthetic process
The chemical reactions and pathways resulting in the formation of urate, the anion of uric acid, 2,6,8-trioxypurine.
Identifier: GO:0034418
Synonyms: urate biosynthesis; urate formation; urate synthesis; uric acid biosynthetic process
Parent terms: is a small molecule biosynthetic process; is a urate metabolic process; is a purine-containing compound biosynthetic process
